Disease: Common Ventricle
Species: Homo sapiens
Database: Rat Genome Database disease ontology annotations
Description: Rare congenital heart malformation with a single ventricle (HEART VENTRICLES) instead of the usual two.
Identifier: DOID:9008306
Synonyms: Absence of Interventricular Septum; Single Ventricle; Univentricular Heart
Parent terms: is a ventricular septal defect
Evidence codes: IAGP association of genotype and phenotype

Genes annotated directly (1):
- KMT2D (lysine methyltransferase 2D): IAGP from ClinVar PMID:28492532
